GO term: mitotic cohesin complex
Species: Macaca mulatta
Database: Gene Ontology annotations
Description: A cohesin complex that mediates sister chromatid cohesion during mitosis; has a subunit composition distinct from that of the meiotic cohesin complex.
Identifier: GO:0030892
Parent terms: is a cohesin complex
Aspect: cellular component
Evidence codes: IBA biological aspect of ancestor; IEA electronic annotation

Genes annotated directly (6):
- RAD21 (RAD21 cohesin complex component): part of, IEA
- SGO1 (shugoshin 1): part of, IBA
- SGO2 (shugoshin 2): part of, IBA; IEA
- SMC1A (structural maintenance of chromosomes 1A): part of, IEA
- SMC3 (structural maintenance of chromosomes 3): part of, IBA; IEA
- STAG2 (STAG2 cohesin complex component): part of, IEA
